Gene set: REACTOME_FCGAMMA_RECEPTOR_FCGR_DEPENDENT_PHAGOCYTOSIS
Species: Mus musculus
Database: MSigDB 2026.2.Mm, Reactome pathways
Description: Fcgamma receptor (FCGR) dependent phagocytosis
Exact source: R-MMU-2029480

Members (180):
Abi1, Abi2, Abl1, Actb, Actg1, Actr2, Actr3, Arpc1a, Arpc1b, Arpc2, Arpc3, Arpc4, Arpc5, Baiap2, Brk1, Btk, Cd3g, Cdc42, Crk, Cyfip1, Cyfip2, Dock1, Elmo1, Elmo2, Fcgr1,
Fgr, Fyn, Grb2, Hck, Hsp90aa1, Hsp90ab1, Ighg1, Ighg2c, Ighg3, Ighv1-11, Ighv1-12, Ighv1-15, Ighv1-16, Ighv1-18, Ighv1-19, Ighv1-20, Ighv1-22, Ighv1-23, Ighv1-24, Ighv1-26, Ighv1-31, Ighv1-34, Ighv1-36, Ighv1-37, Ighv1-39,
Ighv1-4, Ighv1-42, Ighv1-43, Ighv1-47, Ighv1-49, Ighv1-5, Ighv1-50, Ighv1-52, Ighv1-53, Ighv1-54, Ighv1-55, Ighv1-56, Ighv1-58, Ighv1-59, Ighv1-61, Ighv1-62-2, Ighv1-62-3, Ighv1-63, Ighv1-64, Ighv1-66, Ighv1-67, Ighv1-69, Ighv1-7, Ighv1-71, Ighv1-72,
Ighv1-74, Ighv1-75, Ighv1-76, Ighv1-77, Ighv1-78, Ighv1-80, Ighv1-81, Ighv1-82, Ighv1-84, Ighv1-85, Ighv1-9, Ighv11-1, Ighv11-2, Ighv12-3, Ighv14-1, Ighv14-2, Ighv14-3, Ighv14-4, Ighv15-2, Ighv3-1, Ighv3-3, Ighv3-4, Ighv3-5, Ighv3-6, Ighv3-8,
Ighv4-1, Ighv5-12, Ighv5-12-4, Ighv5-16, Ighv5-2, Ighv5-4, Ighv5-6, Ighv5-9, Ighv5-9-1, Ighv8-11, Ighv8-12, Ighv8-13, Ighv8-2, Ighv8-4, Ighv8-5, Ighv8-6, Ighv8-8, Ighv8-9, Igkv1-131, Igkv1-132, Igkv1-133, Igkv1-135, Igkv1-35, Igkv11-125, Igkv12-98,
Igkv13-84, Igkv13-85, Igkv15-103, Igkv17-121, Igkv18-36, Igkv2-109, Igkv2-137, Igkv20-101-2, Igkv8-21, Iglc1, Iglc2, Igll1, Limk1, Lyn, Mapk1, Mapk3, Myh2, Myh9, Myo10, Myo1c, Myo5a, Myo9b, Nck1, Nckap1, Nckap1l,
Nckipsd, Nf2, Pak1, Pik3ca, Pik3cb, Pik3r1, Pik3r2, Pla2g6, Plcg1, Plcg2, Pld2, Pld3, Pld4, Plpp4, Plpp5, Prkcd, Prkce, Ptk2, Rac1, Src, Syk, Vav1, Vav2, Vav3, Wasf1,
Wasf2, Wasf3, Wipf1, Wipf3, Yes1
